Gene set: H3K79me2_mammary epithelial cell_hg19_1 (part 2 of 2)
Species: Homo sapiens
Database: Harmonizome dataset ENCODE Histone Modification Site Profiles
Set type: histone modification site profile
Association: gene-histone modification site profile associations by modification of histone near gene in cell line
Measurement: histone DNA-binding by ChIP-seq

Genes, continued:
ZNF555, PRPF31, SNORA50C, CA9, CENPS, HARS2, MCEE, PITPNM1, NUDT6, GPALPP1, MTHFSD, TOMM40L, MBTPS2, MIRLET7A2, MRNIP, SCARNA12, BRCA2, CDCA3, MIR623, SNORA46, MIR3136, SETMAR, CTU2, BTRC, BMPR1B,
ATF6B, SENP7, HLA-E, SLC25A16, ARHGAP22, UTP14A, NUCB2, LINC02693, TEPSIN, DNAJC16, C1RL, DIS3L, PLEKHM1P1, NAXE, LOC374443, STYXL1, ZFAND4, ZNF286A, PSEN2, SNORD27, CRELD2, RAB29, CNKSR1, CNEP1R1, CHST2,
KAT2A, MBOAT7, C2CD5, ZSCAN29, ERCC3, DDX60L, SLC5A6, SLX1B-SULT1A4, ZNF559-ZNF177, SCPEP1, POMGNT1, LOC100288069, ZNF616, TMEM179B, PRR14, WDR70, CMC4, YAE1, UNG, ZNF398, SLC2A3, GEM, DNAJC19, GCDH, DFFB,
MIR4757, AGL, PREPL, NKX3-1, IFT57, ARMCX6, PIGQ, CHTF18, COX17, PSMB5, EVI2B, ZNF862, JRKL, SCAPER, ALPK1, DPCD, ZNF81, PMEL, ATP5F1D, SNORA64, TRAPPC2B, MAP3K13, ATP5MC2, SERAC1, TERF2IP,
ASAH2B, UBC, GLE1, PARPBP, RIOK1, B9D2, INTS2, NEDD4, WDPCP, DBN1, LOC100289561, ANKRD39, MIR1915HG, RETSAT, C19orf25, OAS3, PIN1, ABHD4, GNS, SLC18B1, EPGN, EPS8L2, AIP, PELI3, STRIP2,
ERVK13-1, RUNX1-IT1, WDCP, MED18, KIF18A, EFCAB11, PAQR8, SCAND1, MIR2682, PHF7, DPRXP4, GYS1, FOXC1, HASPIN, TSC2, BLM, KHDC1, SPAG5, ZNF181, RPAP1, LY6K, ORMDL3, CRTC1, SLC35B3, DBNDD2,
NUFIP1, CRB3, HAGH, TAF7, RGS14, HPS3, MAPKAPK3, MIR96, FLYWCH2, NKIRAS1, SMDT1, ACACA, ZNF205, MIR374C, NUP133, TCF20, CEP162, TVP23C-CDRT4, PFAS, WDR89, CYP27B1, HHIP, ENTPD5, SLC2A13, FBXL6,
CIBAR1, ZNF500, KCNJ5-AS1, ITGB3BP, ARAF, LTBP3, GPR22, GFER, CCZ1B, SFR1, CCDC87, ORAI3, TYW1, ZNF331, KDM4D, NUP43, FSAF1, PGBD1, TYRO3P, NEMP2, WBP2, MCAT, COPRS, ARHGAP19-SLIT1, CYP39A1,
TARS3, SLC26A6, GFUS, LAMA1, PRICKLE4, ID3, ZNF391, MRM3, SCG5, MRPL45, ZNF625, TMED1, SIGMAR1, SOCS1, ETFRF1, TAX1BP3, TRIM23, MIR205HG, MAGEE1, FAAP100, SRM, ARHGAP42, LIN37, LOC100507091, SNORD32A,
ZDHHC21, SLC1A6, CD99P1, IRF9, VASN, SENP2, RBM5-AS1, WASHC2A, LOC100506469, IQCE, PNPLA3, ZNF276, ECSIT, ZNF429, MIEN1, CCDC174, ATXN7L2, SRP68, SMARCD1, SLC25A12, FADS1, RNF215, PGM2L1, LIF, SNHG6,
ZNF527, SNORD1A, NOMO1, MFSD8, ZNF606, ZNF428, SNORD104, NSMCE4A, KDELR1, TFB2M, MTRNR2L2, SNORA4, RPL23AP53, STAU2, SIN3B, MFGE8, PINK1, INTU, JUNB, AGBL5, MRE11, EXOSC6, NEURL2, COX7B, HACL1,
NUBPL, SWSAP1, VPS28, NKX1-2, MPV17, ATRAID, ITPA, PHF11, EP400P1, IKBKE, SNORA62, WDR77, SNAI2, UBXN2B, PREB, DTWD2, IER2, PIR-FIGF, MIR4521, EIF4A3, TMEM44, PLIN3, CCDC163, TMEM54, R3HCC1,
LAMA3, ATPAF1, TACO1, NRBP1, PICK1, POLR2A, CFAP68, CC2D2B, TRIM46, HDDC2, CXCL1, ING4, RNF32-DT, NKAP, CCDC34, BTG4, ZNG1F, TAF12, KRT14, MIR92B, CDK20, ARFGAP2, CABYR, DTL, FERRY3,
OLMALINC, C19orf44, PHC1, LOC554223, HDHD3, FAM50A, ETFB, CAVIN3, PWAR5, TMEM67, HLA-H, SLC4A11, TRAPPC4, NARF, TRNAU1AP, CNPY2, CBR3, MIR3180-1, RCC1L, UBE2L6, NSMCE3, TTC13, BCL7C, MYL12B, YBEY,
TGM2, ALKBH6, CDIN1, FDXACB1, MCAM, BRI3BP, CCZ1, DHRS4, CAGE1, TMEM41A, POLM, TBCB, CDK14, SCAMP3, SNIP1, B4GALT2, CMBL, SETD9, SVIP, DCXR, AMIGO2, PGLS, PLP2, ZNF566, ESPL1,
TMEM141, GPHRB, SPC25, KAT14, SLC35B4, DTD2, POLR2J, CALML3, ZNF502, ENDOV, PXMP4, SCARA3, BCDIN3D, VCF2, PPIEL, CETN4P, MDH1, ZNF761, POLR3C, SRRD, CCDC59, FSIP1, CHD3, YIF1A, ABHD11,
B4GALT3, PA2G4P4, LRFN3, ENDOG, ZNG1C, SMUG1, OXA1L, CNPPD1, ERMARD, HNRNPA2B1, LOC391322, JTB, VEGFB, RGS17, MIR3198-1, SNORD73A, HEMK2, SCRN2, PMVK, GPER1, HLTF, CRYZ, NUCB1, NUDT12, PMAIP1,
ASF1B, HIP1, HSPBP1, MIR34B, CLSPN, CYP2U1, SNORA72, MKNK1, ZNF414, WBP1, E2F5, BCL3, SNUPN, GSR, SDCBP2, SCARNA6, KGD4, ZNF254, STRBP, SPAST, MIR21, ZNF517, JOSD2, TCTN2, PCK2,
HES1, KCNJ13, GARRE1, RAD9A, ZCCHC3, C12orf57, HPSE, TUSC2, LOC100130451, IER5L, LOC284837, KLHL12, MYDGF, GNRHR2, DRC9, TMEM94, CENPI, ZC3H10, DEPDC5, NRBP2, ERLIN2, LOC728752, RPS27L, PHOSPHO2, PSD4,
ZNF559, MINDY2, NDUFA7, ZFP37, HTRA2, DMAC2, ALKBH8, FKBP15, SNORD139, BOC, DENND4B, ESR2, CCS, ANKRD34A, ZFP36, GPR135, TMEM120B, IRAK1BP1, TMEM91, LONRF1, GPR137, SPNS1, MIR4745, NUB1, DNAI7,
GRHL3, SEC61B, TXNRD1, GET1, BRMS1, SLC67A1-AS, PRDM2, ANKRD9, SNORD93, CHMP1A, ACTR10, MRPL53, ANO10, FKBP5, PCDHGA9, XTBD1, GPATCH3, CTSL, MIR760, TAF5, P3H1, MIA3, SF3A2, LYSET, TRAPPC2,
NGLY1, MIR550B2, SSR2, GTF2H1, MED16, ATP6V1A, ZNF771, FAM86HP, ERMAP, LOC729506, PLPP5, IDH3G, GBA1, ZNF688, CCT6A2P, KCTD14, H3C8, RPS28, ZBTB11, SUMF1, PET100, BEND3, PRRG2, SNRNP35, CDHR2,
WDR93, CHML, BIRC5, DGCR6L, TTC31, MIR4536-1, THAP8, HTR7P1, MYBL2, TMEM234, DDX5, PIGB, TRIM5, LIPA, LARS2, TYK2, CBY1, SNORD37, PIN4, EDF1, ZNF75A, PTOV1, WASHC3, ZSCAN26, APBA3,
RECQL4, IFNLR1, CEP126, FABP5, TYW1B, ZNF747, TRAFD1, PSMB6, PMS2P1, LTB4R2, PPP1R7, LOC285740, AP4B1, PLD2, URB2, PIGM, C8orf76, LPAR2, DPH1, THAP5, SLC35B2, TEDC2, FKBP8, STK36, UBXN8,
PPP2R3C, TTC27, MAMDC4, SMARCA1, VIM, MIR548G, CYB5A, RAB3D, PCOTH, ZNF600, TEX22, SNORD17, CETN3, MYPN, TAF1, HUS1, BANF1, TEN1-CDK3, SNORD83A, ZNF480, ZEB1-AS1, VPS16, TSPYL2, HACE1, FAM32A,
ACOT2, PPP1R15A, EMC6, PPP1R3E, ID2, KTI12, ZNF33A, KRT5, SNORD44, SBDS, SNORA16A, MCM8, PMM1, YJU2, C2CD4D, CENPH, OS9, EIF3K, PHLPP2, ZBTB37, CCNE2, TMEM216, SLC35B1, MUM1, ACOT11,
DHDDS, INTS8, PDHB, PEX11A, LIPT2, DNAAF1, ERGIC3, PCGF5, AADAT, ZDHHC8BP, UBL4A, TIMM9, SNORA53, GINS3, FPGT, ZBTB4, MIR4288, CHMP6, PLEKHM3, ZNF22-AS1, POM121, SRGAP2B, SNORD88C, LRWD1, SEC61A2,
TMEM62, SECISBP2, RPL10A, SPESP1, ASCC2, DOP1B, PHB1, RCOR3, CD55, ZDHHC12, LACTB, PRKD2, RPPH1, OFD1, NR2C2AP, RABL2A, RPL39L, CDPF1, CHUK, OTUB1, CFAP418, ZNF583, NDUFB8, GALNT10, H1-4,
USP27X, ZNF496, TPCN1, SNORD99, CABLES2, ICOSLG, GCC2, CC2D1B, EID1, TVP23B, ANGPTL4, ZNF542P, METTL4, UNC13B, MTRF1, ORMDL1, SNX21, MMAA, SNX15, ZNF653, SNORD45B, MIRLET7F1, PCGF6, TANGO2, SNRNP25,
ZNF28, ASB8, RAD54L2, BUD23, TCEANC, SNORD69, PYCR3, S100A5, BNIP1, YY2, DLEU1, PEX19, DPY19L4, DAPK3, ZNF418, RANBP10, CDAN1, MIB2, HNRNPH2, ZNF25, KCTD2, NT5C3B, HELQ, GSTP1, PIGX,
RCE1, CDK4, FIRRM, ADRA1B, TP53INP1, RPL23A, ZNF619, CCDC15, ZNF786, CA2, TRIM65, MIR4667, ESCO2, MVB12A, LARP7, CORO1B, CUEDC2, POLE2, SSBP4, TMT1A, LOC389906, MFAP1, SRSF9, TUBG2, PDCD11,
PPAT, RBM23, SNHG12, ZNF846, NUPR1, RRN3P1, MIR762, ZKSCAN4, FAAP24, ZSCAN21, MOCS1, LRP1, DYNLT2B, COMMD4, CHAF1B, UPF3B, MPV17L2, TRUB2, SLC31A1, SLC25A21, SETD1B, ALG5, MPG, SAMD9, NDUFS7,
NAGLU, RNF166, SUZ12P1, CYB5R1, NOL6, TMEM171, C2orf76, EPSTI1, SLC25A27, PGAP6, SNORA26, BTBD19, LPCAT4, NPC2, MAN2C1, DCLRE1B, BORCS8, ZNF419, NUDT16L1, FAM234B, PTMS, NUDT14, MED11, PLEKHH3, FLJ42351,
PASK, NDUFA1, PDK3, PEX3, COQ5, FAH, S100PBP, SLC35D2, TRAPPC1, AGO4, ZNF329, YARS1, TBCCD1, TESK1, RTL8C, GSTK1, PRIM1, COMMD7, SIRT5, LGMN, NSFL1C, TOR1B, CTNS, TSEN54, CENPP,
RPL19, CLTCL1, SAT2, POLR2J4, CAMLG, NUDT22, MTX1, ZNF764, SERGEF, NPDC1, NT5C1B, KBTBD7, TXN2, MIRLET7E, CIDECP1, RPL9, MIR1282, EPB41L5, MPPE1, ATP6V1G2, ALG10B, MROH6, SNORD38A, ARMC5, PSME2,
STX10, NAT9, SNHG8, IL17RE, C2CD2L, PEX6, NOL8, IFT27, IDH2, KRT18, GGA1, NKAPP1, TBC1D32, FRS3, CRIPT, CHRNA10, ARHGAP4, TSPAN13, SLC39A3, PTRH1, PLBD2, TFPI2, MPC1, ARHGEF26-AS1, DNAJC4,
RPA2, DNAJC8, MIR148A, TPR, ATP5PD, HABP4, GPX8, C19orf12, TCEAL3, ATP13A1, ATP7A, TTC38, SGO1, RRN3, PRUNE1, RSPH3, HIKESHI, TM4SF19, MIR4754, FAM229B, LOC100506207, SNORD29, RBM8A, BAP1, MEA1,
IL17D, GSPT2, TNFRSF11A, SUDS3, PAQR4, DNASE2, DRC4, MIR4517, XPO5, RELB, DNAJC10, CHCHD5, ZNF850, MED29, VGLL3, SEPTIN7P2, SNORA60, IFT70B, ZNF785, SNORD25, COA4, YIPF2, CEP131, FAM50B, HINT2,
FLOT2, MMUT, GABARAPL1, CIBAR1-DT, MSL3, ECT2, RAD51, SNORA23, H2AC17, DNLZ, C2orf42, ATP6V1F, QPCTL, RABGGTA, PIK3CB, AARS2, POPDC1, FLJ21408, HUS1B, MCCC2, RASSF4, BLTP3A, KDM1B, ATP6AP1, MTFMT,
ITGB2, DOCK6, DENND10, DYNC2LI1, IFT25, SNORA78, MIR4530, C18orf32, TMEM267, VPS11, COX6B1, ORC1, SPR, TUBGCP4, DUSP23, LRRCC1, KLC3, IDH1, IRGQ, ASCC1, SPACA5, PSMB8, BBS5, ZNF223, MST1P2,
ULK3, FOXI3, EFCAB7, RNF113B, PROCR, BCKDHA, FZD8, RFX8, TNFRSF12A, OBSL1, ALKBH4, ALG8, UTP15, SWT1, DEMA1, DKK1, ANKRD36B, ZBTB18, METTL14, BRF2, RGPD8, PRKCA, MEIS1, STING1, SLC6A11,
TMEM167B, UQCRH, CDK11A, NTN1, TYMS, MIR4749, TUBB4B, MAU2, WDR19, FUNDC1, NIPSNAP3A, RFX5, COX11, ZNF234, ZNF576, ZNF589, ZNF768, ARL4D, ZSCAN2, MSTO1, SNF8, USP43, NME6, SDHA, PDPR,
TIMM44, LOC100268168, RNF5P1, D2HGDH, BRAT1, ANKEF1, POLR3A, MIR877, SNORD72, THAP7, TIMM50, CALCOCO2, MARVELD3, PEMT, DSCC1, KLHL26, HMOX2, CHST12, LZTR1, MIR3944, NUP188, RHOB, SDHAF1, HELZ2, ERVMER34-1,
ZNF416, MITF, CCNDBP1, RTTN, NEK11, MIR328, VPS72, AIFM2, SAP30L, CENPS-CORT, SYDE1, PTMA, ALDH6A1, ESS2, PDRG1, TBC1D14, ERCC2, TRIM14, IRF2BP1, MST1, SLC35E4, SNORD54, RPS6KB2, PBX2, KCTD7,
CSTB, WFDC3, HEMK1, LRSAM1, CROCCP3, CHRNB1, MAGEH1, RBM48, SNORA58, MIR4784, TBC1D25, CBX6, SNORD28, PPP1R3D, MIR185, GABPA, MIR4761, ANKRD24, AP1M2, SNORD30, ZDHHC14, SLX1A-SULT1A3, MIR3973, COQ8A, DECR2,
BCAS2, ARGFXP2, PHOSPHO2-KLHL23, ZNF765, NDC80, EXOSC5, BAMBI, RNASEK-C17orf49, WDSUB1, CWF19L2, TMEM161A, ZBTB49, GTF2H3, KDM8, ZNF302, PROCA1, ABHD14A-ACY1, DLK2, PLCD1, LIMK1, TMEM120A, DGLUCY, PSMC3, DDX19A, MEGF8,
SEH1L, FAM156A, SIN3A, HROB, FBXO48, CCDC22, GRAMD4, SNORD74, CGAS, NIPSNAP1, NID2, SERPINB1, LOC100288181, MT1X, SOCS3, PRXL2A, P3H4, ALKBH1, LOC100499484, ELP1, TUBE1, ZNF567, TMEM138, SNRPG, TEN1,
HSCB, TMEM177, NIF3L1, SNORA33, CUL9, TFDP2, DCTN3, KLHDC3, KICS2, MIR4439, DHX40, C9orf40, ZNHIT3, TMEM132A, FECH, SLC66A3, LIG1, MYH16, ZNF599, LOC100294362, PHTF1, MGC12916, CCAR1, PTGER2, SNORD34,
LOC100507462, TTLL7, SCARNA4, COQ10A, YRDC, ZFP90, CTPS2, ZNF514, PRDX6, PNPLA6, CHKB, PAK6-AS1, ROCK1P1, ALG2, GPAA1, NEK4, DNAJB2, MIR4700, NT5C1B-RDH14, ATG4C, GSTA4, DIABLO, FBRS, LOC100505666, VSIG10,
TRMT6, HSD17B7, EMC3, POLL, SLC12A6, NAA38, SNORA79, JKAMP, ELP6, LAP3, ZNF624, USP42, SNORA63, ZNF714, MCOLN3, RPS27A, NDUFA5, SNORD59A, GMPPA, ZNF33B, HYPK, PATZ1, AHNAK2, HEXIM2, ZBED5,
TRPM4, ZNF554, RGS2, CEP19, MIR4721, PCED1A, DDIAS, GTF2H2C_2, CTC1, SNORD31, UAP1L1, OXR1, EMC1, GSTCD, HINT3, RDH14, CFAP251, TCEAL1, WDR83, CNPY4, TUG1, CCN2, MRPS14, POLR3GL, APBB3,
IL1RN, PIK3C2B, NUBP1, SNAI3, CRYM, CAPN8, HAX1, CNNM2, NOXA1, CYP2R1, IFT22, ZMAT5, ADISSP, NINL, HOMER3, EIF1, KAZALD1, MIR4312, ZNF570, FKBP1B, NFRKB, RNF41, NOL11, LAMTOR5, FAM185A,
FAM76B, SHANK3, PRPSAP2, CWF19L1, HDGFL2, ZBTB3, ANKRD54, PIK3R2, INTS15, ZC3H6, ELMOD3, WDTC1, SNORD100, UCK1, TMEM256, OR10S1, MRPS18C, UFM1, ZNF10, PHF8, SNORD138, EIF1B, LGALS8-AS1, LARGE1, RNF181,
UBR7, DMWD, EMP3, SCARNA8, TEFM, ACBD5, TMCO1, ZNF830, NOL12, TSSK1B, LOC81691, TMUB2, CCDC180, LLGL2, H4C11, RBAK, ACSF2, SNHG1, SLC29A2, HOOK1, ZNF738, SLC20A1, COMMD3, BIK, MIR26B,
SPATA25, NOC2L, BUD13, USP5, TLE5, CDC25C, BIVM-ERCC5, ODR4, TRADD, TFPT, TMEM256-PLSCR3, IRX3, CYBC1, SCARNA11, SNORA31, ZNF790, DENND6B, ZNF596, MIR3155A, LRRC45, H2AC25, CLBA1, ZNF132, CTSA, GOLT1B,
KLHL27, TSNAXIP1, MIR585, RHBDL2, CDC37L1, CCT6A3P, TESMIN, SLC61A1, SNORA27, STX4, LOC441666, TWIST1, ERI2, LACC1, ZNF793, RNF38, MIR1307, CNTROB, TAF8, ID1, ANKAR, ATP5ME, VPS41, THBS3, EOLA1,
GOSR1, NPHP4, GPR157, MIR1237, PKP3, PACC1, ZNF426, VAMP5, MAGEF1, SNORD105, DUS3L, CSTPP1, PCLO, ZNF792, UBE2C, ULBP2, MCFD2, EPCAM, RPL41, HOXC9, DYNLT4, WDR48, UQCC6, SPTLC3, SNORA36A,
PYCARD, RFNG, TBCD, RHBDD1, PAN2, VPS25, TRIM22, ARHGAP32, PSMB3, MIR4680, MFN2, ZNF408, LOC100128531, RIN3, POLR3F, DHFR2, ABCB9, ATG10, CALR3, H3C12, TRAPPC2L, IL10RB, GPR183, RAD51AP1, PITPNM3,
NMI, TRAPPC11, PPIL3, DNAL1, AAAS, MCCC1, CCND3, RNF26, STEAP1, PLS1, ANKRD37, NEURL4, ATP5F1E, ECI2, UBIAD1, SH3BGR, AREG, LOC645166, ASPSCR1, VMAC, DHPS, OAF, RBBP9, MRPL38, BRAP,
MCM3AP, LOC284023, COX5B, TMEM107, TP53TG1, MIR421, FBXO44, SLC66A1, ALG9, TIMCC, AUP1, ZFP41, MRPL4, GRTP1, TSGA10, TBC1D10A, SLC52A2, ZNF561, MRPL54, VPS45, MED25, ZNF283, TMEM50A, RBM42, MRPL28,
LOC730668, SS18L1, SCO2, NXPE3, GJB7, RRP12, TMEM200A, PGD, RPL10, TMEM255B, LINC00265, SNORD64, POLR3D, NUDT18, ABHD18, LGALS1, PYCR2, DUS1L, CEP57, AMZ2, USB1, HPS4, AHI1, POLG2, HYI,
POLB, DBR1, DNAL4, ARAP3, FHOD1, RNF25, MIR550A2, ERAP2, ADAMTS9-AS2, COMMD3-BMI1, EAPP, SFXN3, CPNE2, DGKE, PCCB, KCTD11, MIR194-1, TSPAN31, PIGK, SCLY, HSDL1, S1PR1, STX8, RNF122, AKR1A1,
SLC25A39, MEN1, SLC38A9, LENG1, MIEF2, PYGL, GCFC2, ADCY6, BCL6, MTX3, ZNF274, S100A4, FOSB, MRPS26, ARL2-SNX15, TMEM192, DDX49, H1-10-AS1, MEAF6, SNORD87, CCDC66, HAUS5, PSTK, EZH1, LOC100287042,
CCDC142, ALDOC, CD24, SNORA81, TRMT1L, SLC13A3, TTI2, MCTS1, NCBP2, ITGA4, CISD3, BBS10, IFT38, PIGY, SOX9, WTIP, NEU1, IGIP, PLCXD1, EEF1AKMT2, FBXW8, GBP3, UBA1, USF1, CYSRT1,
PCYT2, CYP27C1, LOC653513, IMPDH1, RNF123, ZNF397, MCRS1, GAREM1, FPGT-TNNI3K, TUSC1, POMZP3, MIR4308, MIR3687-1, MLYCD, GID4, ALKBH2, FBXL19, PEX12, DHRS12, LRFN4, DUSP1, RFC2, NOMO2, KRT10-AS1, CYB561,
GRN, MIF4GD, SLFN12, PCYOX1, LOC220729, TPI1P3, MRPS15, STAG3L2, C8orf33, MAP9, RAB13, LOC339803, ZNF549, TRAPPC6B, PCSK5, COMMD6, TIPIN, PSMB4, INO80B, PLXNB3, ABCA15P, ADAT1, BLVRB, PLAC8, XRCC1,
LINC03033, SNORD78, LRRC49, MAP2K7, MIR1915, USP21, GOLPH3L, CXorf58, FIBP, THSD4, ARHGEF26, VPS18, ATP23, MIR4742, ACTB, SLC25A46, DCAF4, SAR1B, LIN52, TXNL4B, LANCL1, HSPB1, TCEAL9, ZBTB48, FBXL9P,
SNORA61, ZNF213, MTHFS, SAMHD1, SCNM1, WASH2P, SNORD2, GFOD3P, H3C6, FKBP10, OSBPL1A, FAM218A, MTRES1, TIMM10B, RAPGEF3, CDCA2, CCDC159, RAD51D, CRTC2, TWSG1, BICDL1, MIR4707, EIF3G, ZSCAN23, TCTN1,
LSM10, TVP23C, SCARNA17, CFAP20DC, MINDY1, TRIM68, TWNK, SLC17A5, MIR503, CITED2, MRGBP, SAXO6, IGHMBP2, SNORA24, MSANTD3-TMEFF1, BBOF1, SUGT1, METTL21A, LYRM7, AFG2A, GLIPR1L2, ABCC4, ITGA10, ZNF227, CCDC121,
CEP89, ARHGAP11A, COA3, DYNLT2, LYRM2, CACTIN, RPL15, KANSL2, CEP15, DNAJB11, TCP11L1, NSUN5, MIA, CRYL1, FAM151B, DMAC1, RANGRF, MIR18A, PEX16, MIR17, MIR4516, GABPB2, MIR4657, JOSD1, ING3,
TBL3, LOC113230, SNORD33, ZNF76, MIF, PRORP, CEP70, BEX3, POM121C, SYT14, IFT74, SNORD65, ZNF485, MIR4282, TMEM126B, SDHAP1, ANGPTL5, AGER, RRN3P3, CCT6B, TIMM8B, MIR4740, IFIT5, PTPDC1, GINS2,
RGPD5, LCMT2, IRF3, PHYKPL, LHPP, SMG9, TBCK, IMMP2L, ZNF142, ENTREP3, PMF1-BGLAP, C10orf95, C5orf34, SPAG5-AS1, TNC, MIR374B, SMPD2, WDR83OS, TGFB1I1, YPEL3, ECE2, SLC30A6, VAMP2, RPL29, ZNF875,
ENGASE, SLU7, EEF1A1, FAM219B, MIR92A1, CDC42SE1, ALDH16A1, SNORA71C, RAMAC, MRPL10, PRMT6, MIR215, FBXL8, LGALS3BP, HAS2-AS1, SPAG16, C4orf46, ATXN7L3, PPRC1, KRI1, TMEM208, BCL2L12, FRG1BP, LOC285847, MTOR,
TRMT44, ARHGEF5, ZNF696, DRC11, SNHG11, GSTT1, MCOLN1, CRADD, GBA1LP, CCDC127, LRRC42, MUS81, KCTD9, TPRG1L, CSTF2, ZSWIM1, GLMN, MIR3155B, TRAPPC13, TMEM9, FMR1-AS1, EIF3I, PDPN, FBXL12, OGFR,
FOXQ1, NUDC, POLR2I, ARK2C, MTRNR2L3, CRELD1, RNH1, PIDD1, EID2, ESF1, ATG4D, BID, OXSM, ZFP30, RPL12, SNORD35A, ATP1A1-AS1, H4C16, SNORD121B, CDKN3, CTR9, MRPS23, STX17, ANK3, PRMT3,
ARL1, CBX8, CPOX, GTF2H5, TSC22D3, ZNF48, ARL6, RAB17, TCEAL8, FUCA2, SPATA33, NICOL1, KCTD18, LOC100507373, AHCY, NEK2
